Marsili syndrome
Rattus norvegicus, Rat Genome Database disease ontology annotations

A syndrome that is characterized by a lowered ability to sense pain, to experience temperature, and to sweat and that has material basis in heterozygous mutation in the ZFHX2 gene on chromosome 14q11.

Identifier: DOID:0081075
Synonyms: Congenital Analgesia, Autosomal Dominant; Indifference to Pain, Congenital, Autosomal Dominant; INSENSITIVITY TO PAIN, CONGENITAL, AUTOSOMAL DOMINANT; MARSIS
Parent terms: is a hereditary sensory and autonomic neuropathy; is a autosomal dominant disease; is a Congenital Pain Insensitivity
Evidence codes: ISO sequence orthology; ISS sequence or structural similarity

Genes annotated directly (1):
- Zfhx2 (zinc finger homeobox 2): ISO from OMIM; ISS from MouseDO
